Organism: Mus musculus (genes given as human orthologs)
Source: Harmonizome dataset Allen Brain Atlas Adult Mouse Brain Tissue Gene Expression Profiles
Set type: tissue
Association: gene-tissue associations by differential expression of gene across tissues
Measurement: gene expression by in situ hybridization

High expression (741):
SMOC1, RXRG, PEA15, MACC1, SDC3, SELE, ERC2, HRAS, PTBP3, AP5M1, POMK, SWI5, SMPD4, PSMB5, CUL1, ANKS4B, TCEAL9, EIF4G3, ALKBH2, OTULINL, SIX1, TRH, SLC2A3, YIPF5, SF3A1,
TNFAIP3, RAB11FIP3, POGLUT2, PAK3, WDR13, TRUB1, MTCL3, RNF130, RAC1, MARCKSL1, HINFP, INTS13, CAMK2D, FNDC3A, SAA1, GPRC6A, PROZ, GPS2, COPS8, PPP2CA, SPACA1, PLCZ1, SERTM1, XRCC6, GRHL1,
ACVR2A, TXNDC9, KCNC4, CRIM1, NUP43, MTFP1, CMTM4, RNPEPL1, SLC25A22, SORBS2, SSR3, YLPM1, SSTR1, NELL2, ILKAP, C11orf58, COL23A1, AFG3L2, FNDC7, AP2A2, SERP2, DLG5, CDH13, FAM241B, CRISP2,
TBPL1, CFAP119, SEPTIN6, SLC25A43, SELENOT, CNBP, CEP170B, KYNU, SLC35G6, OXTR, CELF3, CLSPN, TMEM68, RAB27A, PPP6R3, HPS1, CARM1, FBH1, ERLIN1, SLC16A14, PRKCZ, PXN, PDCD4, CA8, ATP6AP1,
NCAM2, KCNF1, FOXO1, AK5, ZBTB35, CIMAP2, PTPN1, RASGEF1A, TPM3, SLC25A23, FEM1A, CHCHD6, GRXCR2, TFPT, MATK, MEIG1, CMPK1, SLC44A3, NT5DC2, KCTD6, NOL11, PSAP, RRP7A, MYH11, RCC1L,
NEURL1, LYPD1, NOP16, AP3M2, TRMT5, ERLEC1, RGL1, MYBBP1A, EPHA6, CPD, EIF2B2, POFUT4, DUSP26, FYCO1, ASIC2, TNFSF4, HSD17B10, PPP1R7, SLITRK5, GNPAT, ST14, UNC5D, TRAPPC6B, PAQR3, E2F2,
SUGP2, TCF23, LMO7, YAP1, NLE1, ERGIC1, BOP1, GJB2, CCDC42, MRPS31, KRAS, FNBP4, CFAP20, LANCL2, ANKZF1, KDELR1, ENTR1, GORASP1, TCP1, MACIR, THOC3, TRIM24, ACTL6B, CCNY, NDN,
TIA1, CNOT1, FSCN1, KCTD4, CPNE6, EIF4G1, RNF121, VPS26B, GABRA3, SLC30A3, KLRG1, ZWINT, RPRM, HBS1L, PRPF19, ABTB1, BCL2L2, DDX25, PPOX, EIF3B, DPM1, RPL19, PKIG, GTF2F1, ARMC10,
FZD3, RPS7, CDRT4, SLC4A10, GABRB1, KREMEN2, AP2S1, FILIP1, CDK9, TMLHE, DBN1, PTGER4, EIF4EBP2, DNAJB11, PRR12, ZBTB17, STX12, GMDS, RNF25, ARMC7, LHX2, TRMT2A, CRTC2, CLDN19, ERN2,
VASH1, ARGLU1, RAPGEF4, KLK12, HNRNPD, MDP1, LRRN2, GINS3, TRIM25, GLCE, HNRNPDL, SDCBP2, RPS6KB1, SYT13, MSH3, SHMT1, TRPC4AP, CYP3A7, TSR3, OTOL1, SGCE, TRHR, NFU1, NUCKS1, NKAIN2,
AUP1, ANKS1B, PRKRIP1, GPRIN1, SMPDL3B, ERF, DACH1, RNF167, ANKRD10, SEC63, CCDC59, NANP, PFKFB4, BEX1, PSMA1, SUPT5H, CENPN, NMT2, NHSL1, MORN2, E2F4, LIMD2, KRT1, OGFOD1, FUT2,
MCOLN2, NME8, CENATAC, ZDHHC6, EIPR1, DPY30, KCNV2, GTF2F2, CHST1, FHIP1A, ABHD16B, USP42, EMC4, CHMP2B, SLC44A4, ABCA8, CEP15, NR2F1, DHRS11, IL2RG, SHTN1, SLCO2B1, XPO7, PEX3, CDK7,
HNF1B, SLC25A26, PGBDF, CLDN10, KIN, SH3PXD2B, FAM181B, PBLD, ABCC6, VIL1, EML6, PBX2, SELENOK, DCTPP1, SCN3B, PROC, RNF214, METAP2, PPM1G, ADCY4, MOXD1, B4GALT3, ATP6V0A2, TRAFD1, DHX30,
COL4A1, TSPAN13, MIP, GSDMA, RTN1, FCSK, IL27, USP24, PRR15L, PDE6A, PGBD1, EMC3, FANCE, PKHD1, PHYHIP, TM4SF4, MPP2, AGTR1, GCC2, MACO1, KNG1, LIME1, GSPT2, SHMT2, TOX3,
GOLM2, SLC7A14, PDSS1, STN1, QSOX2, ZFAND3, MBD1, USP16, CA4, MCEE, MUCL3, SLC25A35, ACTR2, LY6H, FBXO16, DMBT1, ABHD14B, DPPA2, ELMO2, STIM1, MED30, EIF3G, TMEM213, MSX2, AHSG,
UQCRC2, BMPR2, GPR85, WDR74, FBXL16, ATAD1, POC1A, CCDC137, CABIN1, CMBL, NEDD8, C11orf65, PLXND1, HLCS, PLXNC1, FBXO6, BRINP3, IL25, MYO5B, PPM1J, MET, SLC15A1, KIF11, NUCB2, UXS1,
HMG20A, RBM26, AMIGO3, CLEC11A, EGLN2, NUDCD3, EEFSEC, RTN4RL1, CPT1C, ARHGEF9, AZIN1, ZXDC, TSPOAP1, PGM2L1, RCC1, CSTPP1, PADI6, APLN, PUS10, ZNF239, TSPYL1, BAZ1B, HNRNPK, TMIE, KBTBD7,
WWP2, EIF2S1, TMEM183A, ZNF226, B4GALT6, BCCIP, DIO3, LARS1, NDUFAF3, VLDLR, ZGPAT, IFT122, BTG3, EFNA1, DCUN1D3, SMAD3, SNIP1, HSF1, NXNL1, HLTF, TWSG1, FBXO45, PRR14, FOXJ3, PACSIN1,
WNT1, CHIC2, KRT23, YPEL1, ITGB8, CORO1A, BCL9L, ADGRL2, C6orf141, DNAJC10, TMEM218, SPNS2, NLGN2, MED29, MRPL27, SPEM1, PIGM, SLC2A10, PDK1, INTS4, RSPO3, CSRNP2, HENMT1, HTR3A, ZNRF2,
MAPK8IP2, CAPN9, SARAF, PAX9, RBKS, MPDU1, MRGPRX2, TSGA10IP, HMOX2, GNG7, UNC13B, CRISPLD1, PKIA, CD2AP, SBSN, MRPS18C, WDR43, ADCY6, SH2B1, YIPF4, P2RY12, ACKR1, MPHOSPH6, TRPC7, GDF9,
ANGEL2, SERPINA6, B3GNT4, SYN2, ZCCHC18, CLK4, TRAM1, DPCD, CIAO3, NVL, MRPL52, RBM41, RHBDF2, DRP2, LRRC57, PSMD10, BCORL1, B3GALNT1, KRI1, HINT2, MRPL44, CLIP1, CER1, SPMIP10, MARK3,
NAA40, PCDH17, SHPK, PRSS21, SQOR, RNF10, CADPS2, PLEKHA1, RFX3, CHL1, TMEM9, PHF23, MAPKAPK2, SLF2, N4BP2L1, SHCBP1L, PRR3, ADGRB3, PDC, RFC5, RSF1, ESPNL, SLCO4A1, DBNL, RALGPS2,
UCP2, DERL1, RAD54L, TPP1, PRPH, EIF3C, TMEM38A, PLEKHF2, GDF1, C19orf25, CYP3A5, L2HGDH, DCTN2, ARHGDIA, FAM162A, AP2M1, TMEM120B, TCEAL5, SLC43A1, SDCCAG8, PRKAR1A, CDH16, C4orf17, USH1C, GATB,
INPP1, FIZ1, ALDH6A1, FJX1, SLC52A2, ATP2B4, ABCG2, SNX12, PJA2, CD247, HAUS8, NECTIN1, SF3B3, FGF13, NIPBL, COL7A1, BTBD9, OLIG2, C2CD5, ADCY9, ARSB, ALDH18A1, ARHGEF5, IKZF3, ANGPT2,
ERCC3, SOX8, REXO2, PTRH2, PRRC2B, WNT9A, RAB12, WDR47, NUB1, JUN, POLR2B, TAS1R2, CDHR1, PKM, HNRNPUL2, NAA16, ANKLE2, SIN3B, ARHGAP17, MAEL, CASZ1, GRK3, PLPPR4, CNOT6L, EPB42,
PLEK2, CRY2, IL17B, BROX, TNFAIP6, RPL31, GTF2E1, CLCA1, HAND1, ZCCHC9, CNOT3, TTC4, FTCD, TRAF1, CNOT9, ELK3, SEZ6L, GMIP, NACA, LENEP, EIF5A, XKR8, LRRC42, B4GALNT3, PPP1R2,
AMZ2, USP10, ERCC1, ATP6V0C, LIPK, PLD3, STC1, STYK1, EIF4ENIF1, HPCAL4, ATAT1, PSD, SFXN2, ZSWIM3, AIRE, UBE2A, GET4, SCGB3A2, RNF2, IGSF8, LAT2, PDXP, THRA, RCOR1, DMRTB1,
RIN1, ULBP1, NNMT, EDAR, SOWAHA, CROCC, RNF224, MCM3AP, DPM2, UNCX, MAGEB5, FBRS, RAP2A, KIF23, LMAN2L, IFNAR1, WIPF1, NABP2, SCN5A, MAT2A, RGS14, CETN3, SLC22A1, RBM10, SLC17A4,
SPPL3, NADK, PLPPR1, PIP5K1B, NEGR1, RXRB, CCDC181, PTX3, ZFP37, HSPB7, CPNE2, CYP8B1, PCGF1, COMMD3-BMI1, PECR, LPIN3, RASAL1, NCOA2, COPZ2, CWC22, TIMM50, ATP4A, SPTLC1, SLC25A36, CD2BP2,
ARSA, CAMK2B, CNOT8, NANS, PSPH, ABHD16A, TADA2A, CDKN2C, INHA, MAD2L1BP, H2BC10, KAT2A, CRP, MEF2B, PPP1R1B, STK32C

Low expression (831):
CLDN22 UQCR10 GFER CIB3 DSCC1 CCR4 PCDHB11 RDH14 LRRC8C SLC25A39 PCDHGB3 NMRAL1 NAPSA EDN1 DNAH12 FAM170A C9orf72 POLA1 ADAMTSL3 CRBN DENND6A CPM NIF3L1 PHLPP1 ARHGAP5
CDR2L TSC22D3 CYP2F1 CLUH CADPS KLC4 PPTC7 PPP1R14A LPAR6 UGT8 CLDN11 CARMIL1 SUCLG1 GTPBP8 OR52B4 MVB12A STXBP3 DOCK11 H1-6 NFATC2 GOLPH3 TPST2 LIG4 CRYGS RASA4
RAD50 PPARD GPC2 MYO1A CNPPD1 TSPAN17 MCM8 VWA8 TMEM95 C9orf50 SHC1 PCGF2 KLHL9 SIRT2 ARHGEF10L PSMA8 PLEKHG3 OAT KIF5A MRPS11 KIF13A SETBP1 LYPLA1 LOC100507656 RAB44
KBTBD12 PAQR6 PCDHB2 RPRD1B SPESP1 FAF2 ZFP30 CCDC120 PI4K2A EIF4A2 SOD3 TOM1L2 COX5A PAX4 KCNJ10 NUDT18 PSMB9 DCAF8 NR1I2 DNAJC11 RUFY2 DBX1 SPAST MLPH PRKCB
GPX4 IL17RE NPC1 MAP7D2 PSAT1 NFASC CLEC5A DDIT3 IDH3G TCIRG1 PNN RGS5 CEBPG LGI3 PPIE IDH3B NIPAL4 SLC12A2 DIP2B GPX2 CLEC4D IWS1 ZPBP ANTKMT STK33
CXXC4 TIFA TUBA3E SOD1 PALS2 AZIN2 COPA CHML OCIAD1 RIIAD1 GIP OPALIN NDUFB5 MSL1 RPS6KB2 TMEM126B LETM2 AWAT2 PAQR8 DDRGK1 PIEZO1 SLC28A3 TMEM250 HSP90B1 FGF18
RINL HSPA4 CCL1 EOGT DNHD1 GRAMD2B INPP5A EYA4 GRM6 VAMP5 ALDH2 DRC4 NDRG1 LGR6 CLDN5 ZDHHC9 FAM227A PTRH1 ST8SIA1 DYRK1B HCN2 SNX19 COL11A2 HDX FADS6
CHCHD3 CSF1 PKP3 CCM2 ANXA9 TRMU ERBB3 TTBK2 CPEB2 EGFLAM PNPLA6 CTSV DESI1 LLGL1 VEGFD TNS1 SLU7 LPAR1 HERPUD1 TUBB1 ANXA5 ACSS2 NR0B2 RLIM C1QL4
WDCP PHIP HSPG2 TLCD3B CNDP1 ABCA7 ARFGEF2 LRIG3 EXOG NDUFAB1 BPGM ZFP36L2 PTGER1 VEGFB IK KLK6 COL27A1 SORBS3 CLVS1 DMAP1 ADIPOR2 ACADL SP8 SEMA7A ZMYND19
KISS1R SLC16A1 LOC101928991 RHOA CAVIN4 EDIL3 PTCHD1 OPTC GOLIM4 IL5 CNTNAP2 RBMS1 SNX14 LSM1 QRICH2 TRMT1L DRG1 FBXO33 NPHS1 MAP1B FBXO22 STARD5 ANKRD34B EMB UNC5B
MAP7D1 TIMM10 NFATC3 ACTR1A SCN1A RNF112 SPAG16 PTER SOX13 N4BP3 GZMH RIPPLY2 HIPK3 KIAA0930 SLC18A2 RPS4Y1 CHCHD10 EPHB1 PDCL OR4K5 ZNF251 ATOSB MEN1 JRKL TMEM41B
POU2F3 MROH1 FNBP1 B3GALNT2 CLIC4 ABCB9 DHX35 GSR ESAM ERVFRD-1 ZNF385A OR8I2 UROD CENPO NDUFAF8 CDC50A KLHDC8A TNNI3K TIRAP SEPTIN4 DMAC2L HIVEP1 CLSTN2 KCNA2 TMEM33
SCRT1 PLBD2 GSN CA2 MAP2K6 ENPP2 MAG LARP4 CKAP5 LRIF1 NOD1 G6PD STIP1 HADHB LRRC10B HIP1R FSD1 GAB1 CAPN5 COPS5 SF3B2 COX7B GATM ERGIC2 PHGDH
PCDH10 TNNT1 SIK3 CNN3 SYT3 COL1A2 OR6K2 TPI1 STAG2 SERINC3 LRRC34 FMO3 ARRDC5 UBA7 GHITM PAQR5 TRAP1 ANO10 NFIA GPATCH11 PLEKHH1 METTL26 SYNPO2L IL6ST CYP27A1
PLCL1 DDR1 STK36 SLC38A2 FBXL18 MAST2 RBPJL ALDOA CEP164 DENND5B PSMD7 PSEN2 PCYOX1L CAPN2 PLCB4 FLT3 TAS2R10 NDUFA10 CCDC78 DRD5 ASPA SAMD10 BMF NUS1 HMMR
SLC35A5 TMEM132C TNNT2 PCDHB15 GEMIN6 RUSC1 PARPBP ASB10 MYO10 ERN1 TMT1A PSTK MCAM FAM193A CCP110 CLASP2 OMP COX6A1 CLPB SFXN5 MOG BSDC1 WDR59 AGBL2 LRRC71
PHACTR4 TEDDM1 SNX9 GSDME URGCP ATG3 KIAA0513 LRCOL1 SLC25A13 TRIM66 MOCS2 TUT4 TTYH2 ENDOG CHCHD7 SC5D AK7 ATP5F1C RNF128 PTPRM CHODL ABCA4 EGLN3 TRIM6-TRIM34 ARID4B
LNPEP SPOP FHOD3 GPANK1 PSMC6 SLC7A10 MAP3K4 PLXNB3 TMEM192 CECR2 DDX11 MRPS9 SGK1 SNAPIN SYTL2 ARHGAP35 NAGS FAM114A2 CD55 CORO6 IAH1 TMPRSS3 MPPE1 GXYLT1 PTGFR
IARS2 SLC35E2B CHAF1B DEPDC5 FOXJ1 TANGO6 FAM78B TAGLN3 CCR2 CMC1 ITPK1 ICMT SLC9B2 TCFL5 FTO HIPK2 ADAMTS6 ATP5F1A PTAFR MBP PREX2 ERMARD PHKG2 CPNE3 OSTF1
PDIA6 CRYAB SEPTIN7 RRP1B ADPRH SLC25A42 KCNS3 PEX13 HPF1 SYT15 NUP98 ZCCHC17 HJURP ATP1B3 KLF1 OR4N5 ITFG2 PROM1 NDUFAF5 TBC1D15 PHB2 MIER1 CNTN2 LOC101929469 PMEL
ISCU GREM1 IMPDH1 RABAC1 TPRKB SLC26A5 ABCD3 HJV PDE3A CIZ1 ADPRM HCN3 MYADML2 PARP3 HAPLN4 RDH16 QDPR COPS3 CLCA4 ABCA13 CD248 LHFPL6 KCNC2 LYNX1 UBXN1
SNX29 ZRANB1 ADSS1 PADI2 DCTN1 HADHA RALGDS CRYBB3 GNB3 KCNIP4 HCCS CDH5 CPEB3 SHCBP1 ZNF689 TNXB PDCD6IP MKNK1 ENPP4 SCARF2 ABCF2 OR10J5 CREG1 GFRA3 POM121L2
DOCK8 SBK3 FRMD4B MOBP ZNF91 ZAN GBGT1 FBXL17 BOK LTC4S ARHGAP21 UFSP2 ITGB1BP1 TXNDC16 SNPH CERS2 DNAJC25 SLC45A1 ZFP91 COL4A4 KRT31 VWF EIF2S2 GPR107 COX4I1
KL IQSEC1 DEPTOR IDH2 SLC26A1 MECOM KIAA2013 PRDX1 CCDC97 DPYSL2 HSPA9 PABPC4L PDP2 FBXO3 TSPAN11 CCDC116 MAGEA10 FN3K FOXRED2 TUBE1 ACSL3 PPIG PJVK NR1H2 TIMM23
HAS3 CNTNAP1 MSANTD3 ACTG2 ADISSP C1orf50 PVALB TJP2 NDE1 NUDCD1 C1GALT1C1 TSPAN2 DCK THY1 ZNF385B ZNF639 DISP1 PDCL3 RPL15 TMEM238 NT5C1A MISO1 CCNO GBF1 GBE1
ZNF182 CSRP1 GPR37L1 RAB39B SLC16A12 ESRRG EXOC6B AMIGO1 SRL ALPI TECR DNAJC5B ATP6V1G1 SIX6 PTPRT EBPL NXPE2 H4C16 ZIC5 WRAP73 SVOPL DOK1 F11 C17orf75 PPP1R10
EIF3E CHRNB3 ZNF567 TNFSF8 HEATR5B CRYBA2 NR1D2 DTWD2 SLC12A5 DAAM1 CHGB PPP1R3F OR10W1 PLP1 RBM48 RTRAF TOP1 SPARCL1 TSHR LRRC24 ING1 LYRM4 FBXW8 TPO ONECUT1
MAP3K9 IGSF9B OXLD1 GADD45A LMO4 TTLL5 SLFN12L SOS2 GYG1 PDE7A ZNF449 PMM2 NDUFB8 FBXW5 ATRX RPSA FASTK SUCLA2 TSPAN3 MAP4K2 MIER3 ZFP1 MAP4K4 TJAP1 PMP22
FGFR2 CLDND2 ZFYVE1 WNK1 MVD GALNTL5 H2BC4 GPR179 RTKN2 GPR183 GART TIMM13 CPNE1 TMEM169 ACBD4 CDK16 DRC11 SLC5A12 CHD9 SPATS1 LAYN MAPKAPK5 DLEC1 TLL1 HOXA10
TCHP S100A1 DCP1B LMTK1 NFAT5 CFAP77 SPTAN1 MAP1A PLAU RING1 PIP5KL1 PFDN5 FCN1 ZFTRAF1 CD9 FAM184A ANKRD44 SNX6 TRIM72 IGF2R EVI2A OR52L1 TSGA10 CDC42EP4 SLC44A1
NR5A1 ALMS1 KCNH2 HR TUBB4A MKRN3 TUT1 SLC36A1 NDUFS1 OGDHL BBX STRBP KCNJ8 MINAR1 MRFAP1 ARRDC3 CEP68 MVB12B TMBIM4 AVL9 COXFA4 PLCE1 ARRB2 SOS1 METTL21C
VIPR2 MGAT4B MRPL19 DGKI SMPDL3A GTF2IRD1 VEZF1 PRAM1 CP PIK3C2G MOV10L1 DEGS1 ZSCAN5B FYB1 SLC35B1 TPRA1 MSANTD4 NTN4 NEFL UCKL1 BLTP3B UQCRHL CFAP300 YIF1B RGS11
ESRRB GTF2B SLC27A4 RNF13 ZBTB45 SCRIB ESYT1 WDR72 IMMP2L SLC30A5 GPHA2 THRAP3 EIF1AY IGDCC4 GP2 ANKRD24 PCDHB8 LGMN GABRR2 TAOK2 BACH2 DRC2 FEZ1 TSHB CTTNBP2NL
PPP2R3A PCID2 MTERF2 SCGN PSMB1 OR13A1

Gene list: Cortical amygdalar area
